# Meckel syndrome

Organism: Homo sapiens
Source: GenCC gene-disease validity submissions

Genes (16):
- B9D1 (B9 domain containing 1): supportive (autosomal recessive, Orphanet) PMID:21493627
- B9D2 (B9 domain containing 2): supportive (autosomal recessive, Orphanet) PMID:21763481
- CC2D2A (coiled-coil and C2 domain containing 2A): supportive (autosomal recessive, Orphanet) PMID:19466712 PMID:21110233
- CEP290 (centrosomal protein 290): supportive (autosomal recessive, Orphanet) PMID:17564974 PMID:19466712
- CSPP1 (centrosome and spindle pole associated protein 1): supportive (autosomal recessive, Orphanet)
- MKS1 (MKS transition zone complex subunit 1): supportive (autosomal recessive, Orphanet) PMID:17389183 PMID:19466712
- RPGRIP1L (RPGRIP1 like): supportive (autosomal recessive, Orphanet) PMID:17558409 PMID:21110233
- TCTN1 (tectonic family member 1): supportive (autosomal recessive, Orphanet) PMID:28631893
- TCTN2 (tectonic family member 2): supportive (autosomal recessive, Orphanet) PMID:21462283
- TCTN3 (tectonic family member 3): supportive (autosomal recessive, Orphanet) PMID:22883145
- TMEM107 (transmembrane protein 107): supportive (autosomal recessive, Orphanet) PMID:26123494
- TMEM216 (transmembrane protein 216): supportive (autosomal recessive, Orphanet) PMID:20512146 PMID:21110233
- TMEM231 (transmembrane protein 231): supportive (autosomal recessive, Orphanet) PMID:23349226
- TMEM237 (transmembrane protein 237): supportive (autosomal recessive, Orphanet) PMID:26729329
- TMEM67 (transmembrane protein 67): supportive (autosomal recessive, Orphanet) PMID:17389183 PMID:19466712
- TXNDC15 (thioredoxin domain containing 15): moderate (autosomal recessive, Ambry Genetics); supportive (autosomal recessive, Orphanet) PMID:27894351

Identifier: MONDO:0018921
